# positive regulation of chromosome organization

Organism: Bos taurus
Source: Gene Ontology annotations
Aspect: biological process
Evidence codes: IEA electronic annotation

Any process that activates or increases the frequency, rate or extent of chromosome organization.

Genes annotated directly (2):
- SHCBP1L (SHC binding and spindle associated 1 like): involved in, IEA
- LIG4 (DNA ligase 4): involved in, IEA

Further genes annotated to more specific terms (42):
- ACTL6A (actin like 6A)
- ATM (ATM serine/threonine kinase)
- ATRX (ATRX chromatin remodeler)
- AURKB (aurora kinase B)
- BUB1 (BUB1 mitotic checkpoint serine/threonine kinase)
- DHX36 (DEAH-box helicase 36)
- ERCC1 (ERCC excision repair 1, endonuclease non-catalytic subunit)
- FEN1 (flap structure-specific endonuclease 1)
- GNL3 (G protein nucleolar 3)
- HNRNPA1 (heterogeneous nuclear ribonucleoprotein A1)
- INO80C (INO80 complex subunit C)
- KAT5 (lysine acetyltransferase 5)
- MACROH2A1 (macroH2A.1 histone)
- NBN (nibrin)
- NCAPD2 (non-SMC condensin I complex subunit D2)
- NCAPG (non-SMC condensin I complex subunit G)
- NCAPH (non-SMC condensin I complex subunit H)
- NFRKB (nuclear factor related to kappaB binding protein)
- NSMCE2 (NSE2 (MMS21) homolog, SMC5-SMC6 complex SUMO ligase)
- PML (PML nuclear body scaffold)
- POT1 (protection of telomeres 1)
- PTGES3 (prostaglandin E synthase 3)
- RAD21 (RAD21 cohesin complex component)
- RAD50 (RAD50 double strand break repair protein)
- RTEL1 (regulator of telomere elongation helicase 1)
- RUVBL1 (RuvB like AAA ATPase 1)
- RUVBL2 (RuvB like AAA ATPase 2)
- SIRT6 (sirtuin 6)
- SKA1 (spindle and kinetochore associated complex subunit 1)
- SKA3 (spindle and kinetochore associated complex subunit 3)
- SLF1 (SMC5-SMC6 complex localization factor 1)
- SLF2 (SMC5-SMC6 complex localization factor 2)
- SLX4 (SLX4 structure-specific endonuclease subunit)
- SMC2 (structural maintenance of chromosomes 2)
- SMC4 (structural maintenance of chromosomes 4)
- TAL1 (TAL bHLH transcription factor 1, erythroid differentiation factor)
- TERF2 (telomeric repeat binding factor 2)
- TFPT (TCF3 fusion partner)
- TNKS (tankyrase)
- TNKS2 (tankyrase 2)
- TPR (translocated promoter region, nuclear basket protein)
- YY1 (YY1 transcription factor)

Identifier: GO:2001252
Synonyms: positive regulation of chromosome organisation
Parent terms: is a positive regulation of organelle organization; is a regulation of chromosome organization
Regulates: positively regulates chromosome organization
Child terms with annotated genes: positive regulation of telomere maintenance (24); positive regulation of sister chromatid cohesion (7); positive regulation of mitotic sister chromatid segregation (4); positive regulation of chromatin organization (2); positive regulation of chromosome condensation (5)
